Disease: amyotrophic lateral sclerosis type 5
Species: Xenopus tropicalis
Database: Alliance of Genome Resources disease annotations
Description: An amyotrophic lateral sclerosis that has material basis in mutation in the SPG11 gene on chromosome 15q21.
Identifier: DOID:0060197
Synonyms: ALS5; amyotrophic lateral sclerosis 5; juvenile amyotrophic lateral sclerosis 5
Parent terms: is a Juvenile Amyotrophic Lateral Sclerosis
Evidence codes: IEA electronic annotation

Associated genes (1):
- spg11 (SPG11, spatacsin vesicle trafficking associated): implicated via orthology, IEA based on SPG11 (Hsa)
